Factor: TP53BP1 (tumor protein p53 binding protein 1) (part 5 of 6)
Species: Homo sapiens
Database: GTRD 20.06
Method: at least one ChIP-seq meta-cluster of the factor in the promoter, -1000 to +100 bp from the transcription start site

Bound genes, continued:
PCDH11X, PCDH17, PCDH18, PCDH19, PCDH7, PCDH8, PCDH9, PCDHA4, PCDHAC1, PCDHB10, PCDHB16, PCDHB2, PCDHGB1, PCDHGB4, PCDHGB6, PCDHGC3, PCDHGC4, PCED1A, PCF11, PCGF1, PCGF2, PCGF3, PCGF3-AS1, PCGF5, PCGF6,
PCID2, PCIF1, PCK2, PCLAF, PCLO, PCM1, PCMT1, PCMTD1, PCMTD2, PCNA, PCNP, PCNT, PCNX1, PCNX2, PCNX3, PCNX4, PCNX4-DT, PCOLCE, PCOLCE-AS1, PCOLCE2, PCP4L1, PCSK4, PCSK5, PCSK7, PCTP,
PCYOX1, PCYOX1L, PCYT1A, PCYT1B, PCYT2, PDAP1, PDCD10, PDCD11, PDCD2, PDCD2L, PDCD4, PDCD5, PDCD6, PDCD6IP, PDCD6IPP2, PDCD7, PDCL, PDCL3, PDE11A, PDE1B, PDE2A, PDE3A, PDE3B, PDE4A, PDE4B,
PDE4C, PDE4D, PDE4DIP, PDE4DIPP6, PDE5A, PDE6B, PDE6D, PDE7A, PDE7B, PDF, PDGFA, PDGFA-DT, PDGFB, PDGFC, PDGFD, PDGFRB, PDHA1, PDHB, PDHX, PDIA3, PDIA4, PDIA5, PDIA6, PDIK1L, PDK1,
PDK2, PDK3, PDLIM1, PDLIM2, PDLIM3, PDLIM4, PDLIM5, PDLIM7, PDP1, PDP2, PDPK1, PDPN, PDPR, PDPR2P, PDS5A, PDS5B, PDSS1, PDSS2, PDXDC1, PDXDC2P, PDXDC2P-NPIPB14P, PDXK, PDXP, PDXP-DT, PDYN-AS1,
PDZD11, PDZD2, PDZD8, PDZRN3, PEA15, PEAK1, PECR, PEDS1, PEDS1-UBE2V1, PEF1, PEG10, PEG3, PELI1, PELI2, PELI3, PELO-AS1, PELP1, PELP1-DT, PEMT, PEPD, PER1, PER2, PER3, PERP, PES1,
PET100, PET117, PEX1, PEX10, PEX11A, PEX11B, PEX11G, PEX12, PEX13, PEX14, PEX16, PEX19, PEX2, PEX26, PEX3, PEX39, PEX5, PEX5L, PEX6, PEX7, PFAS, PFDN1, PFDN2, PFDN4, PFDN5,
PFDN6, PFKFB2, PFKFB3, PFKFB3-AS1, PFKFB4, PFKL, PFKM, PFKP, PFN1, PFN2, PFN4, PGAM1, PGAM1P5, PGAM2, PGAM5, PGAP1, PGAP2, PGAP3, PGAP4, PGAP6, PGBD1, PGBD2, PGBD4, PGBD5, PGCKA1,
PGD, PGF, PGGHG, PGGT1B, PGK1, PGLS, PGLS-DT, PGM1, PGM2, PGM2L1, PGM3, PGP, PGPEP1, PGRMC1, PGRMC2, PGS1, PHACTR1, PHACTR2, PHACTR4, PHAF1, PHAX, PHB1, PHB2, PHC1, PHC2,
PHC3, PHETA1, PHETA2, PHF1, PHF10, PHF11, PHF12, PHF14, PHF19, PHF2, PHF20, PHF20L1, PHF21A, PHF21B, PHF23, PHF3, PHF5A, PHF6, PHF7, PHF8, PHGDH, PHIP, PHKA1, PHKA2, PHKB,
PHKG2, PHLDA1, PHLDA1-AS1, PHLDA2, PHLDA3, PHLDB1, PHLPP1, PHLPP2, PHOSPHO1, PHOSPHO2, PHOX2A, PHPT1, PHRF1, PHTF1, PHTF2, PHYH, PHYHD1, PHYHIPL, PHYKPL, PI4K2A, PI4K2B, PI4KA, PI4KB, PIANP, PIAS1,
PIAS2, PIAS3, PIAS4, PIBF1, PICALM, PICART1, PICK1, PID1, PIDD1, PIERCE1, PIERCE2, PIEZO1, PIEZO2, PIF1, PIGA, PIGB, PIGBOS1, PIGC, PIGF, PIGG, PIGH, PIGK, PIGL, PIGN, PIGO,
PIGO-AS1, PIGP, PIGQ, PIGS, PIGT, PIGU, PIGV, PIGW, PIGX, PIGZ, PIH1D1, PIH1D2, PIK3AP1, PIK3C2A, PIK3C2B, PIK3C3, PIK3CA, PIK3CA-DT, PIK3CB, PIK3CD, PIK3CD-AS2, PIK3IP1, PIK3R1, PIK3R2, PIK3R3,
PIK3R4, PIK3R5, PIK3R5-DT, PIKFYVE, PIM1, PIM2, PIM3, PIMREG, PIN1, PIN1-DT, PIN4, PINK1, PINLYP, PINX1, PIP4K2A, PIP4K2B, PIP4K2C, PIP4P1, PIP4P2, PIP5K1A, PIP5K1B, PIP5K1C, PIP5KL1, PIPOX, PIR,
PISD, PITHD1, PITPNA, PITPNA-AS1, PITPNB, PITPNC1, PITPNM1, PITPNM2, PITRM1, PIWIL4, PJA1, PJA2, PJVK, PKD1, PKD1L2, PKD1P6, PKD2, PKD2L2, PKDCC, PKHD1L1, PKIA, PKIB, PKIG, PKM, PKMYT1,
PKN1, PKN2, PKN3, PKNOX1, PKNOX2, PKNOX2-DT, PKP2, PKP3, PKP4, PLA2G12A, PLA2G15, PLA2G4C, PLA2G4E-AS1, PLA2G6, PLA2G7, PLA2R1, PLAA, PLAAT3, PLAAT5, PLAC8, PLAC9, PLAC9P1, PLAG1, PLAGL1, PLAGL2,
PLAT, PLAU, PLAUR, PLBD1, PLBD1-AS1, PLBD2, PLCB2, PLCB3, PLCB4, PLCD1, PLCD3, PLCG1, PLCH1, PLCL2, PLCXD1, PLCXD2, PLD1, PLD2, PLD3, PLD5, PLEC, PLEKHA1, PLEKHA3, PLEKHA4, PLEKHA5,
PLEKHA6, PLEKHA7, PLEKHA8, PLEKHA8P1, PLEKHB1, PLEKHB2, PLEKHF1, PLEKHF2, PLEKHG1, PLEKHG2, PLEKHG3, PLEKHG4, PLEKHG4B, PLEKHG5, PLEKHH1, PLEKHH2, PLEKHH3, PLEKHJ1, PLEKHM1, PLEKHM1P1, PLEKHM2, PLEKHM3, PLEKHN1, PLEKHO1, PLEKHO2,
PLGRKT, PLIN2, PLIN3, PLIN5, PLK1, PLK2, PLK3, PLK4, PLK5, PLOD1, PLOD2, PLOD3, PLP1, PLPBP, PLPP1, PLPP3, PLPP5, PLPP6, PLPP7, PLPPR1, PLPPR2, PLPPR3, PLPPR5, PLRG1, PLS1,
PLS3, PLSCR1, PLSCR3, PLTP, PLXDC2, PLXNA3, PLXNA4, PLXNB1, PLXNB2, PLXNC1, PLXND1, PM20D2, PMAIP1, PMEL, PMEPA1, PMF1, PMF1-BGLAP, PML, PMM1, PMP22, PMPCA, PMPCB, PMS1, PMS2, PMS2CL,
PMS2P3, PMS2P4, PMVK, PNCK, PNISR, PNKD, PNKP, PNMA1, PNMA2, PNMA8A, PNMA8B, PNMA8C, PNMT, PNN, PNN-AS1, PNO1, PNP, PNPLA3, PNPLA4, PNPLA5, PNPLA6, PNPLA7, PNPLA8, PNPO, PNPT1,
PNRC1, PNRC1-DT, PNRC2, POC1A, POC5, PODXL, PODXL2, POFUT1, POFUT2, POFUT3, POFUT4, POGK, POGLUT1, POGLUT2, POGZ, POLA1, POLA2, POLB, POLD1, POLD2, POLD3, POLD4, POLDIP2, POLDIP3, POLE,
POLE2, POLE3, POLE4, POLG, POLG-DT, POLG2, POLH, POLI, POLK, POLL, POLM, POLN, POLQ, POLR1A, POLR1B, POLR1C, POLR1E, POLR1F, POLR1G, POLR1H, POLR1HASP, POLR2B, POLR2C, POLR2D, POLR2E,
POLR2F, POLR2F-AS1, POLR2G, POLR2H, POLR2I, POLR2J, POLR2J2, POLR2J2-UPK3BL1, POLR2J3-UPK3BL2, POLR2J4, POLR2K, POLR2L, POLR2LP1, POLR2M, POLR3A, POLR3B, POLR3C, POLR3D, POLR3E, POLR3F, POLR3G, POLR3GL, POLR3H, POLR3K, POLRMT,
POM121, POM121C, POMC, POMGNT1, POMGNT2, POMK, POMP, POMT1, POMT2, POMZP3, PON1, PON2, POP1, POP4, POP5, POP7, POPDC1, POPDC1-AS1, POR, PORCN, PORCN-DT, POSTN, POT1, POU2AF3, POU2F1,
POU2F2, POU2F3, POU3F1, POU3F2, POU3F3, POU3F4, POU5F1, POU6F1, PPA1, PPA2, PPAN, PPAN-P2RY11, PPARA, PPARD, PPARGC1A, PPARGC1B, PPAT, PPCDC, PPCS, PPDPF, PPEF1, PPFIA1, PPFIA2, PPFIA3, PPFIA4,
PPFIBP1, PPFIBP2, PPHLN1, PPIA, PPIB, PPIC, PPID, PPIE, PPIEL, PPIF, PPIG, PPIH, PPIL1, PPIL2, PPIL3, PPIL4, PPIL6, PPIP5K2, PPL, PPM1A, PPM1B, PPM1D, PPM1E, PPM1F, PPM1G,
PPM1H, PPM1J, PPM1K, PPM1K-DT, PPM1L, PPM1N, PPME1, PPOX, PPP1CA, PPP1CB, PPP1CC, PPP1R10, PPP1R11, PPP1R12A, PPP1R12A-AS1, PPP1R12B, PPP1R12C, PPP1R13B, PPP1R13B-DT, PPP1R13L, PPP1R14B, PPP1R14B-AS1, PPP1R15A, PPP1R15B, PPP1R16B,
PPP1R18, PPP1R1A, PPP1R1B, PPP1R1C, PPP1R2, PPP1R21, PPP1R26-AS1, PPP1R35, PPP1R35-AS1, PPP1R36, PPP1R37, PPP1R3B, PPP1R3C, PPP1R3D, PPP1R3E, PPP1R3F, PPP1R3G, PPP1R42, PPP1R7, PPP1R8, PPP1R9A, PPP2CA, PPP2CB, PPP2R1A, PPP2R1B,
PPP2R2A, PPP2R2B, PPP2R2D, PPP2R3A, PPP2R3B, PPP2R3C, PPP2R5A, PPP2R5B, PPP2R5C, PPP2R5D, PPP2R5E, PPP3CA, PPP3CA-DT, PPP3CB, PPP3CB-AS1, PPP3CC, PPP3R1, PPP4C, PPP4R1, PPP4R2, PPP4R3A, PPP4R3B, PPP4R3B-DT, PPP4R4, PPP5C,
PPP5D1P, PPP6C, PPP6R1, PPP6R2, PPP6R3, PPRC1, PPT1, PPT2, PPT2-EGFL8, PPTC7, PPWD1, PQBP1, PRADC1, PRAF2, PRAG1, PRANCR, PRC1, PRCC, PRCD, PRCP, PRDM1, PRDM10, PRDM10-DT, PRDM11, PRDM14,
PRDM15, PRDM2, PRDM4, PRDM5, PRDX1, PRDX2, PRDX3, PRDX4, PRDX5, PRDX6, PREB, PRELID1, PRELID2, PRELID3A, PRELID3B, PRELP, PREP, PREPL, PREX1, PREX2, PRH1, PRH1-PRR4, PRICKLE1, PRICKLE2, PRICKLE3,
PRIM1, PRIM2, PRIMA1, PRIMPOL, PRKAA1, PRKAA2, PRKAB1, PRKAB1-AS1, PRKAB2, PRKACA, PRKACB, PRKAG1, PRKAG2, PRKAR1A, PRKAR1B, PRKAR2A, PRKAR2A-AS1, PRKAR2B, PRKCA, PRKCB, PRKCD, PRKCE, PRKCG, PRKCI, PRKCQ,
PRKCQ-AS1, PRKCSH, PRKCZ, PRKCZ-DT, PRKD1, PRKD2, PRKD3, PRKD3-DT, PRKDC, PRKG1, PRKG1-AS1, PRKG2, PRKN, PRKRA, PRKRIP1, PRKX, PRLR, PRM1, PRMT1, PRMT2, PRMT2IP, PRMT3, PRMT5, PRMT5-DT, PRMT6,
PRMT7, PRMT9, PRNP, PROCA1, PROCR, PRODHLP, PROKR1, PROM1, PRORP, PRORSD1P, PROS1, PROSER1, PROSER2, PROSER3, PROX1, PROX1-AS1, PRP4K, PRPF18, PRPF19, PRPF3, PRPF31, PRPF38A, PRPF38B, PRPF39, PRPF39-DT,
PRPF4, PRPF40A, PRPF40B, PRPF6, PRPF8, PRPS1, PRPS2, PRPSAP1, PRPSAP2, PRR11, PRR12, PRR13, PRR14L, PRR15, PRR16, PRR3, PRR36, PRR4, PRR5L, PRR7, PRRC1, PRRC2A, PRRC2B, PRRC2C, PRRG1,
PRRG2, PRRG4, PRRT1, PRRT2, PRRT3, PRRT3-AS1, PRSS12, PRSS16, PRSS23, PRSS27, PRSS51, PRTFDC1, PRTG, PRUNE1, PRUNE2, PRXL2A, PRXL2B, PRXL2C, PSAP, PSAT1, PSCA, PSD, PSD2-AS1, PSD3, PSD4,
PSEN1, PSEN2, PSENEN, PSIP1, PSKH1, PSKH2, PSMA1, PSMA2, PSMA3, PSMA3-AS1, PSMA4, PSMA5, PSMA6, PSMA7, PSMB1, PSMB10, PSMB3, PSMB4, PSMB5, PSMB6, PSMB7, PSMB8, PSMB9, PSMC1, PSMC2,
PSMC3, PSMC3IP, PSMC4, PSMC5, PSMC6, PSMD1, PSMD10, PSMD11, PSMD12, PSMD13, PSMD14, PSMD14-DT, PSMD2, PSMD3, PSMD4, PSMD5, PSMD6, PSMD7, PSMD7-DT, PSMD8, PSMD9, PSME1, PSME2, PSME3, PSME3IP1,
PSME4, PSMF1, PSMG1, PSMG2, PSMG3, PSMG3-AS1, PSMG4, PSORS1C2, PSPC1, PSPH, PSRC1, PSTK, PSTPIP1, PSTPIP2, PTAR1, PTBP1, PTBP2, PTBP3, PTCD1, PTCD2, PTCD3, PTCH2, PTCHD4, PTDSS1, PTDSS2,
PTEN, PTENP1, PTENP1-AS, PTER, PTGDS, PTGER4, PTGES, PTGES2, PTGES2-DT, PTGES3, PTGES3L, PTGES3L-AARSD1, PTGFRN, PTGIS, PTGR1, PTGR2, PTGR3, PTGS2, PTK2, PTK2B, PTK6, PTK7, PTMA, PTMS, PTOV1,
PTOV1-AS1, PTP4A1, PTP4A2, PTP4A3, PTPA, PTPDC1, PTPMT1, PTPN1, PTPN11, PTPN12, PTPN13, PTPN14, PTPN18, PTPN2, PTPN21, PTPN23, PTPN23-DT, PTPN3, PTPN4, PTPN5, PTPN6, PTPN9, PTPRA, PTPRD, PTPRD-AS1,
PTPRE, PTPRF, PTPRG, PTPRG-AS1, PTPRH, PTPRJ, PTPRK, PTPRR, PTPRS, PTPRU, PTPRZ1, PTRH2, PTRHD1, PTS, PTTG1, PTTG1IP, PTX3, PUDP, PUF60, PUM1, PUM2, PUM3, PURA, PURB, PURG,
PUS1, PUS10, PUS3, PUS7, PUS7L, PUSL1, PVR, PVT1, PWP1, PWWP2A, PWWP2B, PWWP3A, PWWP3B, PXDC1, PXDN, PXDNL, PXK, PXMP2, PXN, PXN-AS1, PXT1, PXYLP1, PYCR1, PYCR2, PYCR3,
PYGB, PYGL, PYGM, PYGO1, PYGO2, PYM1, PYROXD1, PYROXD2, PYURF, QARS1, QDPR, QKI, QPCTL, QRFPR, QRICH1, QRSL1, QSER1, QSOX1, QTGAL, QTMAN, QTMAN-AS1, QTRT1, QTRT2, R3HCC1, R3HCC1L,
R3HDM1, R3HDM2, R3HDM2-DT, R3HDM4, RAB10, RAB11A, RAB11B, RAB11B-AS1, RAB11FIP1, RAB11FIP2, RAB11FIP3, RAB11FIP4, RAB11FIP5, RAB12, RAB13, RAB14, RAB15, RAB18, RAB1A, RAB1B, RAB20, RAB21, RAB22A, RAB23, RAB24,
RAB25, RAB27A, RAB28, RAB29, RAB2A, RAB2B, RAB30, RAB30-DT, RAB31, RAB32, RAB33A, RAB33B, RAB33B-AS1, RAB34, RAB35, RAB35-AS1, RAB38, RAB39A, RAB3A, RAB3B, RAB3C, RAB3D, RAB3GAP1, RAB3GAP2, RAB3IL1,
RAB3IP, RAB3IP-DT, RAB40B, RAB40C, RAB42, RAB4A, RAB4A-AS1, RAB4B, RAB5A, RAB5B, RAB5C, RAB5IF, RAB6A, RAB6B, RAB7A, RAB8A, RAB8B, RAB9A, RABAC1, RABEP1, RABEP2, RABEPK, RABGAP1, RABGAP1L, RABGAP1L-DT,
RABGEF1, RABGGTA, RABGGTB, RABIF, RABL2A, RABL2B, RABL3, RABL6, RAC1, RAC3, RACGAP1, RACK1, RAD1, RAD17, RAD18, RAD21, RAD21-AS1, RAD21L1, RAD23A, RAD23B, RAD50, RAD51, RAD51-AS1, RAD51AP1, RAD51AP2,
RAD51B, RAD51C, RAD51D, RAD52, RAD54B, RAD54L, RAD9A, RAD9B, RADIL, RADX, RAE1, RAET1G, RAET1K, RAF1, RAG1, RAG2, RAI1, RAI14, RALA, RALB, RALBP1, RALGAPA1, RALGAPA1P1, RALGAPA2, RALGAPB,
RALGDS, RALGPS1, RALGPS2, RALY, RALYL, RAMAC, RAMACL, RAMP2, RAMP2-AS1, RAN, RANBP1, RANBP10, RANBP17, RANBP2, RANBP3, RANBP3-DT, RANBP6, RANBP9, RANGAP1, RANGRF, RAP1A, RAP1B, RAP1GAP, RAP1GAP2, RAP1GDS1,
RAP2A, RAP2B, RAP2C, RAP2C-AS1, RAP2CP1, RAPGEF2, RAPGEF3, RAPGEF4-AS1, RAPGEF5, RAPGEF6, RAPGEFL1, RAPH1, RARA, RARB, RARS1, RARS2, RASA1, RASA2, RASA3, RASAL1, RASAL2, RASAL2-AS1, RASD1, RASEF, RASGEF1A,
RASGEF1B, RASGEF1C, RASGRF1, RASGRP1, RASIP1, RASL10B, RASL11A, RASL11B, RASSF1, RASSF1-AS1, RASSF10, RASSF3, RASSF3-AS1, RASSF4, RASSF5, RASSF7, RASSF8, RASSF8-AS1, RAVER1, RAVER2, RB1, RB1-DT, RB1CC1, RBAK, RBAK-RBAKDN,
RBAKDN, RBBP4, RBBP5, RBBP6, RBBP7, RBBP8, RBBP9, RBCK1, RBFA, RBFOX2, RBFOX3, RBIS, RBKS, RBL1, RBL2, RBM10, RBM11, RBM12, RBM12B, RBM12B-DT, RBM14, RBM14-RBM4, RBM15, RBM15-AS1, RBM15B,
RBM17, RBM18, RBM19, RBM22, RBM23, RBM25, RBM26, RBM26-AS1, RBM27, RBM27-POU4F3, RBM28, RBM3, RBM33, RBM33-DT, RBM34, RBM38, RBM39, RBM4, RBM42, RBM43, RBM45, RBM47, RBM48, RBM4B, RBM5,
RBM6, RBM7, RBM8A, RBMS1, RBMS3, RBMS3-AS3, RBMX, RBMX2, RBMXL1, RBP1, RBPJ, RBPMS, RBPMS-AS1, RBPMS2, RBSN, RBX1, RC3H1, RC3H1-DT, RC3H2, RCAN1, RCAN2, RCAN2-DT, RCAN3, RCBTB1, RCBTB2,
RCC1, RCC1L, RCC2, RCCD1, RCE1, RCHY1, RCL1, RCN1, RCN2, RCN3, RCOR1, RCOR2, RCOR3, RDH10, RDH11, RDH13, RDH14, RDH5, RDM1, RDM1P5, RDX, REC8, RECK, RECQL, RECQL4,
RECQL5, REEP1, REEP2, REEP3, REEP4, REEP5, REEP6, REL, REL-DT, RELA, RELCH, RELL1, RELL2, RELT, REPIN1, REPS1, REPS2, RER1, RERE, RESF1, REST, RET, RETREG1, RETREG2, RETREG3,
RETSAT, REV1, REV3L, REX1BD, REXO1, REXO2, REXO5, RF02164, RFC1, RFC2, RFC3, RFC4, RFC5, RFESD, RFFL, RFK, RFNG, RFT1, RFTN1, RFTN2, RFWD3, RFX1, RFX2, RFX3, RFX4,
RFX5, RFX5-AS1, RFX7, RFX8, RFXANK, RFXAP, RGCC, RGL1, RGL2, RGL3, RGMA, RGMB, RGMB-AS1, RGP1, RGS1, RGS10, RGS11, RGS12, RGS14, RGS16, RGS17, RGS19, RGS2, RGS20, RGS22,
RGS3, RGS4, RGS5, RGS7, RGS7BP, RGS9, RGS9BP, RHBDD1, RHBDD2, RHBDD3, RHBDF1, RHBDF2, RHBDL1, RHBDL2, RHBG, RHCE, RHCG, RHEB, RHEBL1, RHEX, RHNO1, RHOA, RHOB, RHOBTB1, RHOBTB2,
RHOBTB3, RHOC, RHOD, RHOF, RHOG, RHOH, RHOJ, RHOQ, RHOT1, RHOT2, RHOV, RHPN1, RHPN1-AS1, RHPN2, RIBC1, RIBC2, RIC1, RIC3, RIC3-DT, RIC8A, RIC8B, RICTOR, RIDA, RIF1, RIGI,
RILP, RILPL1, RIMKLA, RIMKLB, RIMOC1, RIMS1, RIMS2, RIMS3, RIN1, RIN3, RING1, RINL, RINT1, RIOK1, RIOK2, RIOK3, RIOX1, RIOX2, RIPK1, RIPK2, RIPK4, RIPOR2, RIPPLY2, RIPPLY3, RIT1,
RITA1, RLF, RLIG1, RLIM, RLN1, RMC1, RMDN1, RMDN2, RMDN3, RMI1, RMI2, RMND1, RMND5B, RMP24, RMP64, RMRP, RMST, RN7SK, RN7SKP114, RN7SKP175, RN7SKP80, RN7SL1, RN7SL105P, RN7SL2, RN7SL3,
RN7SL471P, RN7SL472P, RN7SL516P, RN7SL521P, RN7SL525P, RN7SL774P, RN7SL832P, RNA5S12, RNA5S13, RNA5S17, RNA5SP101, RNA5SP146, RNA5SP155, RNA5SP174, RNA5SP190, RNA5SP194, RNA5SP207, RNA5SP21, RNA5SP242, RNA5SP243, RNA5SP283, RNA5SP481, RNA5SP498, RNA5SP532, RNASE4,
RNASEH1, RNASEH1-DT, RNASEH2A, RNASEH2B, RNASEH2C, RNASEK, RNASEK-C17orf49, RNASEL, RNASET2, RND1, RND2, RND3, RNF10, RNF103, RNF103-CHMP3, RNF11, RNF111, RNF113A, RNF114, RNF115, RNF121, RNF122, RNF123, RNF126, RNF128,
RNF13, RNF130, RNF135, RNF138, RNF139, RNF139-DT, RNF14, RNF144A, RNF144B, RNF145, RNF146, RNF149, RNF150, RNF152, RNF157, RNF157-AS1, RNF166, RNF167, RNF168, RNF169, RNF170, RNF180, RNF181, RNF182, RNF185,
RNF187, RNF19A, RNF19B, RNF2, RNF20, RNF207, RNF212, RNF213, RNF213-AS1, RNF214, RNF215, RNF216, RNF216P1, RNF217, RNF220, RNF225, RNF227, RNF24, RNF25, RNF26, RNF31, RNF32, RNF32-DT, RNF34, RNF38,
RNF4, RNF40, RNF41, RNF43, RNF44, RNF5, RNF6, RNF7, RNF8, RNFT1, RNFT1-DT, RNFT2, RNGTT, RNH1, RNLS, RNMT, RNPC3, RNPC3-DT, RNPEP, RNPEPL1, RNPS1, RNU1-1, RNU1-2, RNU1-5P, RNU11,
RNU12, RNU2-17P, RNU2-2, RNU2-4P, RNU2-63P, RNU4-1, RNU4-2, RNU4-41P, RNU4-60P, RNU4-80P, RNU4ATAC, RNU5A-1, RNU5A-8P, RNU5B-1, RNU5E-1, RNU5E-4P, RNU5E-6P, RNU5F-1, RNU6-1, RNU6-103P, RNU6-1160P, RNU6-2, RNU6-285P, RNU6-287P, RNU6-374P,
RNU6-45P, RNU6-567P, RNU6-607P, RNU6-612P, RNU6-664P, RNU6-7, RNU6-781P, RNU6-8, RNU6-9, RNU6-92P, RNU6-998P, RNU6ATAC, RNU7-1, RNU7-27P, RNU7-88P, RNVU1-1, RNVU1-14, RNVU1-15, RNVU1-18, RNVU1-19, RNVU1-2, RNVU1-21, RNVU1-22, RNVU1-24, RNVU1-26,
RNVU1-27, RNVU1-28, RNVU1-2A, RNVU1-3, RNVU1-31, RNVU1-34, RNVU1-4, RNVU1-6, RNVU1-7, RNY1, RNY3, RO60, ROBO1, ROBO2, ROBO3, ROCK1, ROCK1P1, ROCK2, ROGDI, ROM1, ROMO1, ROPN1L, ROR1, ROR2, RORA,
RORA-AS1, ROSSALIND, RP2, RP9, RP9P, RPA1, RPA2, RPA3, RPAIN, RPAP1, RPAP2, RPAP3, RPE, RPE65, RPF1, RPF2, RPGR, RPGRIP1, RPGRIP1L, RPH3AL, RPIA, RPL10, RPL10A, RPL10P15, RPL11,
RPL12, RPL13, RPL13A, RPL13AP14, RPL13P5, RPL14, RPL15, RPL17, RPL17-C18orf32, RPL18, RPL18A, RPL19, RPL21, RPL22, RPL22L1, RPL23, RPL23A, RPL23AP5, RPL23AP7, RPL23AP79, RPL23AP8, RPL23AP82, RPL24, RPL26, RPL26L1,
RPL26L1-AS1, RPL26P25, RPL27, RPL27A, RPL28, RPL29, RPL3, RPL30, RPL31, RPL32, RPL34, RPL34-DT, RPL35, RPL35A, RPL36, RPL36A, RPL36A-HNRNPH2, RPL36AL, RPL37, RPL37A, RPL37A-DT, RPL38, RPL39, RPL39L, RPL4,
RPL41, RPL5, RPL6, RPL7, RPL7A, RPL7AP8, RPL7L1, RPL8, RPL9, RPLP0, RPLP1, RPLP2, RPN1, RPN2, RPP14, RPP21, RPP25L, RPP30, RPP38, RPP38-DT, RPP40, RPPH1, RPRD1A, RPRD1B, RPRD2,
RPS10, RPS10-NUDT3, RPS11, RPS12, RPS13, RPS14, RPS15, RPS15A, RPS15AP11, RPS16, RPS17, RPS18, RPS19, RPS19BP1, RPS2, RPS20, RPS21, RPS21-DT, RPS23, RPS24, RPS25, RPS26, RPS27, RPS27A, RPS27L,
RPS28, RPS29, RPS3, RPS3A, RPS3AP25, RPS4X, RPS4XP16, RPS5, RPS6, RPS6KA1, RPS6KA2, RPS6KA3, RPS6KA4, RPS6KA5, RPS6KB1, RPS6KB2, RPS6KC1, RPS6KL1, RPS7, RPS7P3, RPS8, RPS9, RPSA, RPSAP31, RPTOR,
RPUSD1, RPUSD2, RPUSD3, RPUSD4, RRAGA, RRAGB, RRAGC, RRAGC-DT, RRAGD, RRAS, RRAS2, RRBP1, RRM1, RRM2, RRM2B, RRM2P2, RRN3, RRN3P1, RRP1, RRP12, RRP15, RRP1B, RRP36, RRP7A, RRP7BP,
RRP8, RRP9, RRS1, RRS1-DT, RSAD1, RSAD2, RSBN1, RSBN1L, RSF1, RSL1D1, RSL24D1, RSPH1, RSPH1-DT, RSPH14, RSPH3, RSPH4A, RSPH6A, RSPH9, RSPO4, RSPRY1, RSRC1, RSRC2, RSRP1, RSU1, RTCA,
RTCB, RTEL1, RTEL1-TNFRSF6B, RTF1, RTF2, RTKN, RTKN2, RTL10, RTL5, RTL6, RTL8A, RTL8B, RTL8C, RTN1, RTN2, RTN3, RTN4, RTN4IP1, RTN4R, RTN4RL2, RTRAF, RTTN, RUBCN, RUFY1, RUFY2,
RUFY3, RUMY1, RUNDC1, RUNDC3A, RUNX1T1, RUNX2, RUSC1, RUSC1-AS1, RUSC2, RUSF1, RUSF1-DT, RUVBL1, RUVBL2, RWDD1, RWDD2A, RWDD2B, RWDD3, RWDD3-DT, RWDD4, RXRA, RXRB, RXYLT1, RYK, RYR1, RYR2,
S100A1, S100A10, S100A11, S100A13, S100A16, S100A2, S100A4, S100PBP, S1PR1, S1PR2, S1PR3, S1PR4, SAAL1, SAC3D1, SACK1B, SACK1D, SACK1E, SACK1G, SACM1L, SAE1, SAFB, SAFB2, SALL1, SALL2, SALL3,
SALL4, SAMD10, SAMD13, SAMD14, SAMD15, SAMD3, SAMD4A, SAMD4B, SAMD8, SAMHD1, SAMM50, SAMTOR, SANBR, SAP130, SAP18, SAP30, SAP30-DT, SAP30BP, SAP30L, SAP30L-AS1, SAPCD2, SAR1A, SAR1B, SARAF, SARDH,
SARM1, SARNP, SARS1, SARS2, SART1, SART3, SASH1, SASS6, SAT1, SAT1-DT, SAT2, SATB1, SATB2, SAV1, SAXO1, SAXO2, SAXO3, SAXO5, SAXO6, SAYSD1, SBDS, SBDSP1, SBF1, SBF2, SBF2-AS1,
SBK1, SBK2, SBNO1, SBNO1-AS1, SBNO2, SBSPON, SC5D, SCAANT1, SCAF1, SCAF11, SCAF4, SCAF8, SCAI, SCAMP1, SCAMP1-AS1, SCAMP2, SCAMP3, SCAMP4, SCAMP5, SCAND1, SCAND3, SCAND3-AS1, SCAP, SCAPER, SCARA3,
SCARB1, SCARB2, SCARNA13, SCARNA16, SCARNA17, SCARNA2, SCD, SCD5, SCFD1, SCFD2, SCG2, SCG3, SCG5, SCGN, SCHIP1, SCLT1, SCLY, SCMH1, SCMH1-DT, SCML1, SCML2, SCN3B, SCN4A, SCN4B, SCN5A,
SCN7A, SCN8A, SCN9A, SCNN1A, SCO1, SCO2, SCOC, SCP2, SCPEP1, SCRIB, SCRN1, SCRN2, SCRN3, SCRT1, SCUBE3, SCX, SCYL1, SCYL2, SCYL3, SDAD1, SDAD1P1, SDC1, SDC2, SDC3, SDC4,
SDCBP, SDCBP2, SDCBP2-AS1, SDCCAG8, SDE2, SDF2, SDF2L1, SDF4, SDHA, SDHAF1, SDHAF2, SDHAF3, SDHAF4, SDHAP1, SDHAP2, SDHAP4, SDHB, SDHC, SDHD, SDK1, SDK2, SDR39U1, SDSL, SEC11A, SEC11C,
SEC13, SEC14L1, SEC14L2, SEC14L4, SEC14L5, SEC16A, SEC1P, SEC22A, SEC22B, SEC22C, SEC23A, SEC23A-AS1, SEC23B, SEC23IP, SEC24A, SEC24B, SEC24B-AS1, SEC24C, SEC31A, SEC61A1, SEC61A2, SEC61B, SEC61G, SEC61G-DT, SEC62,
SEC63, SECISBP2, SECISBP2L, SEH1L, SEL1L, SEL1L2, SEL1L3, SELENBP1, SELENOF, SELENOH, SELENOI, SELENOK, SELENOM, SELENON, SELENOO, SELENOOLP, SELENOP, SELENOS, SELENOT, SELENOW, SEM1, SEMA3A, SEMA3C, SEMA3F, SEMA3G,
SEMA4A, SEMA4B, SEMA4C, SEMA4D, SEMA4F, SEMA4G, SEMA5A, SEMA5B, SEMA6A, SEMA6A-AS2, SEMA6C, SEMA6D, SEMA7A, SENP1, SENP2, SENP3, SENP5, SENP6, SENP7, SENP8, SEPHS1, SEPHS1P6, SEPSECS, SEPTIN1, SEPTIN10,
SEPTIN11, SEPTIN2, SEPTIN3, SEPTIN4, SEPTIN4-AS1, SEPTIN5, SEPTIN7, SEPTIN7-DT, SEPTIN7P13, SEPTIN7P2, SEPTIN7P9, SEPTIN8, SEPTIN9, SERAC1, SERBP1, SERF2, SERGEF, SERHL, SERHL2, SERINC1, SERINC2, SERINC3, SERINC4, SERINC5, SERP1,
SERP2, SERPINB1, SERPINB6, SERPINB8, SERPINB9, SERPINE1, SERPINE2, SERPINF1, SERPING1, SERPINH1, SERPINI1, SERTAD1, SERTAD2, SERTAD3, SERTAD3-AS1, SERTM1, SESN1, SESN2, SESN3, SESTD1, SET, SETBP1, SETBP1-DT, SETD1A, SETD1B,
SETD2, SETD3, SETD4, SETD5, SETD6, SETD9, SETDB1, SETDB2, SETMAR, SETX, SEZ6L2, SF1, SF3A1, SF3A2, SF3A3, SF3B1, SF3B2, SF3B3, SF3B4, SF3B5, SF3B6, SFI1, SFMBT1, SFPQ, SFR1,
SFRP1, SFRP2, SFSWAP, SFT2D1, SFT2D2, SFT2D3, SFTA2, SFXN1, SFXN2, SFXN4, SFXN5, SGCB, SGCE, SGF29, SGK1, SGK3, SGMS1, SGO1, SGO2, SGPL1, SGPP1, SGSH, SGSM1, SGSM2, SGSM3,
SGTA, SGTB, SH2B1, SH2B2, SH2B3, SH2D2A, SH2D3A, SH2D3C, SH2D4A, SH2D6, SH2D7, SH3BGR, SH3BGRL, SH3BGRL2, SH3BGRL3, SH3BP2, SH3BP4, SH3BP5, SH3BP5L, SH3D19, SH3GL1, SH3GL2, SH3GLB1, SH3GLB2, SH3PXD2A,
SH3PXD2B, SH3RF1, SH3RF2, SH3YL1, SHANK2, SHARPIN, SHB, SHBG, SHC1, SHC2, SHC3, SHC4, SHCBP1, SHF, SHFL, SHISA2, SHISA4, SHISA5, SHISA6, SHISAL2A, SHISAL2B, SHKBP1, SHLD1, SHLD2, SHLD3,
SHMT1, SHMT2, SHOC2, SHPK, SHPRH, SHQ1, SHROOM1, SHROOM2, SHROOM3, SHROOM4, SIAE, SIAH1, SIAH2, SIDT1, SIDT2, SIGIRR, SIGLEC15, SIGMAR1, SIK3, SIKE1, SIL1, SIMC1, SIN3A, SIN3B, SINHCAF,
SIPA1, SIPA1L1, SIPA1L3, SIRAL1, SIRAL2, SIRPA, SIRPB1, SIRT1, SIRT2, SIRT3, SIRT5, SIRT6, SIRT7, SIVA1, SIX2, SIX4, SIX5, SKA1, SKA2, SKA3, SKAP2, SKI, SKIC2, SKIC3, SKIC8,
SKIDA1, SKIL, SKP1, SKP2, SLAIN1, SLAIN2, SLBP, SLC10A3, SLC10A4, SLC10A7, SLC11A2, SLC12A2, SLC12A2-DT, SLC12A4, SLC12A5, SLC12A5-AS1, SLC12A6, SLC12A7, SLC12A8, SLC12A9, SLC12A9-AS1, SLC13A3, SLC15A2, SLC15A4, SLC16A1,
SLC16A10, SLC16A12, SLC16A13, SLC16A14, SLC16A2, SLC16A3, SLC16A5, SLC16A6, SLC16A7, SLC16A9, SLC17A3, SLC17A5, SLC17A7, SLC17A8, SLC17A9, SLC18A2, SLC18B1, SLC19A1, SLC19A2, SLC19A3, SLC1A1, SLC1A3, SLC1A4, SLC1A5, SLC1A6,
SLC20A1, SLC20A2, SLC22A15, SLC22A17, SLC22A20P, SLC22A23, SLC22A31, SLC22A4, SLC22A5, SLC22A9, SLC23A2, SLC24A1, SLC24A3, SLC25A1, SLC25A10, SLC25A11, SLC25A12, SLC25A13, SLC25A14, SLC25A15, SLC25A16, SLC25A17, SLC25A18, SLC25A19, SLC25A21,
SLC25A22, SLC25A23, SLC25A24, SLC25A25, SLC25A26, SLC25A27, SLC25A28, SLC25A29, SLC25A3, SLC25A30, SLC25A32, SLC25A33, SLC25A35, SLC25A36, SLC25A37, SLC25A38, SLC25A39, SLC25A4, SLC25A40, SLC25A42, SLC25A43, SLC25A44, SLC25A46, SLC25A5, SLC25A5-AS1,
SLC25A51, SLC25A53, SLC25A6, SLC26A11, SLC26A2, SLC27A1, SLC27A2, SLC27A3, SLC27A4, SLC27A5, SLC27A6, SLC28A2-AS1, SLC29A1, SLC29A2, SLC29A3, SLC2A1, SLC2A1-DT, SLC2A10, SLC2A11, SLC2A13, SLC2A3, SLC2A4, SLC2A4RG, SLC2A6, SLC2A8,
SLC2A9, SLC30A1, SLC30A4, SLC30A5, SLC30A6, SLC30A6-DT, SLC30A7, SLC30A9, SLC31A1, SLC31A2, SLC33A1, SLC33A2, SLC35A1, SLC35A2, SLC35A3, SLC35A4, SLC35A5, SLC35B1, SLC35B2, SLC35B3, SLC35B4, SLC35C1, SLC35D1, SLC35D2, SLC35D4,
SLC35E1, SLC35E2B, SLC35E3, SLC35E4, SLC35F1, SLC35F2, SLC35F3, SLC35F5, SLC35F6, SLC35G1, SLC35G2, SLC35H1, SLC36A1, SLC36A4, SLC37A1, SLC37A3, SLC37A4, SLC38A1, SLC38A10, SLC38A12, SLC38A2, SLC38A2-AS1, SLC38A3, SLC38A4, SLC38A4-AS1,
SLC38A6, SLC38A7, SLC38A9, SLC39A1, SLC39A10, SLC39A11, SLC39A13, SLC39A14, SLC39A3, SLC39A6, SLC39A7, SLC39A8, SLC39A9, SLC3A2, SLC40A1, SLC41A1, SLC41A2, SLC41A3, SLC41A3-AS1, SLC43A1, SLC43A2, SLC43A3, SLC44A1, SLC44A2, SLC44A3,
SLC44A3-AS1, SLC45A4, SLC46A1, SLC46A3, SLC47A1, SLC48A1, SLC49A3, SLC49A4, SLC4A11, SLC4A1AP, SLC4A2, SLC4A3, SLC4A4, SLC4A7, SLC4A8, SLC4A8-AS1, SLC50A1, SLC52A2, SLC52A3, SLC5A3, SLC5A4-AS1, SLC5A6, SLC60A1, SLC60A2, SLC60A2-DT,
SLC61A1, SLC66A1, SLC66A2, SLC66A3, SLC67A1, SLC67A2, SLC68A1, SLC6A11, SLC6A15, SLC6A3, SLC6A6, SLC6A8, SLC6A9, SLC71A1, SLC71A2, SLC71A3P, SLC75A1, SLC7A1, SLC7A2, SLC7A3, SLC7A5, SLC7A5P1, SLC7A6, SLC7A6OS, SLC7A7,
SLC7A8, SLC8A1, SLC8A2, SLC8B1, SLC9A1, SLC9A3-OT1, SLC9A5, SLC9A6, SLC9A7P1, SLC9A8, SLC9B1, SLC9B2, SLC9C1, SLC9D1, SLCO1A2, SLCO3A1, SLCO4C1, SLCO5A1, SLCO5A1-AS1, SLF1, SLF2, SLFN11, SLFN12, SLFN13, SLFN5,
SLIRP, SLIRP-OT1, SLITRK1, SLITRK3, SLITRK4, SLITRK5, SLK, SLMAP, SLTM, SLU7, SLX4, SLX4IP, SLX9, SMAD1, SMAD2, SMAD3, SMAD4, SMAD5, SMAD6, SMAD7, SMAD9, SMAGP, SMAP1, SMARCA1, SMARCA2,
SMARCA4, SMARCA5, SMARCAD1, SMARCAD1-DT, SMARCAL1, SMARCB1, SMARCC1, SMARCC2, SMARCD1, SMARCD2, SMARCD3, SMARCE1, SMC1A, SMC1B, SMC2, SMC3, SMC4, SMC5, SMC6, SMCHD1, SMCO4, SMCR8, SMDT1, SMG1, SMG1P1,
SMG1P3, SMG1P5, SMG5, SMG6, SMG7, SMG7-AS1, SMG8, SMG9, SMIM1, SMIM10L1, SMIM10L2A, SMIM10L2B, SMIM12, SMIM13, SMIM14, SMIM14-DT, SMIM15, SMIM19, SMIM2-AS1, SMIM20, SMIM24, SMIM26, SMIM29, SMIM30, SMIM47,
SMIM7, SMNDC1, SMO, SMOC1, SMOX, SMPD1, SMPD2, SMPD3, SMPD4, SMPD4BP, SMPDL3A, SMPDL3B, SMS, SMTN, SMTNL2, SMU1, SMUG1, SMURF1, SMURF2, SMYD2, SMYD3, SMYD4, SMYD5, SNAI1, SNAI2,
SNAI3, SNAI3-AS1, SNAP23, SNAP29, SNAP47, SNAP91, SNAPC1, SNAPC2, SNAPC3, SNAPC4, SNAPC5, SNAPIN, SNCA, SNCAIP, SND1, SNED1, SNF8, SNHG1, SNHG10, SNHG11, SNHG12, SNHG15, SNHG16, SNHG17, SNHG18,
SNHG19, SNHG20, SNHG21, SNHG25, SNHG26, SNHG29, SNHG3, SNHG31, SNHG32, SNHG33, SNHG4, SNHG5, SNHG7, SNHG8, SNIP1, SNN, SNORA13, SNORA14B, SNORA16A, SNORA21, SNORA22C, SNORA24, SNORA24B, SNORA26, SNORA27,
SNORA28, SNORA31, SNORA40, SNORA50C, SNORA57, SNORA73A, SNORA78, SNORA9, SNORD101, SNORD102, SNORD104, SNORD118, SNORD12C, SNORD13, SNORD15A, SNORD1C, SNORD2, SNORD25, SNORD26, SNORD27, SNORD32A, SNORD33, SNORD42B, SNORD43, SNORD45B,
SNORD45C, SNORD46, SNORD48, SNORD49A, SNORD54, SNORD55, SNORD56, SNORD57, SNORD58A, SNORD58B, SNORD59A, SNORD60, SNORD74B, SNORD84, SNORD86, SNORD93, SNORD95, SNRK, SNRNP200, SNRNP25, SNRNP27, SNRNP40, SNRNP48, SNRNP70, SNRPA
